endoplasmic reticulum calcium ion homeostasis
Arabidopsis thaliana, Gene Ontology annotations

Any process involved in the maintenance of an internal steady state of calcium ions within the endoplasmic reticulum of a cell or between the endoplasmic reticulum and its surroundings.

Identifier: GO:0032469
Synonyms: calcium ion homeostasis in endoplasmic reticulum; calcium ion homeostasis in ER; endoplasmic reticulum calcium ion concentration regulation; ER calcium ion concentration regulation; ER calcium ion homeostasis; regulation of calcium ion concentration in endoplasmic reticulum
Parent terms: is a intracellular calcium ion homeostasis
Aspect: biological process
Evidence codes: IEA electronic annotation

Genes annotated directly: involved in, IEA (4):
AT3G12030, AT4G24330, AT5G06660, AT5G49945
